Charcot-Marie-Tooth disease dominant intermediate D
Homo sapiens, Rat Genome Database disease ontology annotations

A Charcot-Marie-Tooth disease intermediate type that has material basis in heterozygous mutation in the myelin protein-zero gene (MPZ) on chromosome 1q23.

Identifier: DOID:0110200
Synonyms: autosomal dominant intermediate Charcot-Marie-Tooth disease type D; Charcot-Marie-Tooth Neuropathy, Dominant Intermediate D; CMTDID; DI-CMTD
Parent terms: is a Charcot-Marie-Tooth disease intermediate type; is a autosomal dominant disease
Evidence codes: EXP inferred from experiment; IAGP association of genotype and phenotype

Genes annotated directly (1):
- MPZ (myelin protein zero): EXP from CTD; IAGP from ClinVar; IAGP from OMIM; 7 more
